# BL3200 (SIRT1)

Organism: Homo sapiens
Source: Harmonizome dataset NURSA Protein Complexes
Set type: protein complex
Association: protein-protein complex associations by identification of protein in complex recovered using IP-MS
Measurement: protein complex by immuno-precipitation followed by mass spectrometry

Genes (238):
TRIM56, TRIM28, TUBB, KIF2C, KDM1A, HELLS, GTF2I, RFC2, SNRNP200, NDRG1, EEF1A2, SOD1, MAD1L1, ZC3HC1, CBX3, SET, CNOT11, KIF23, ELOC, CCAR2, HCFC1, HSPA1L, KIFC1, ELAVL1, SIRT1,
HLTF, AHNAK, EEF1A1, TUBA3E, SFPQ, PUF60, KIF11, SEPTIN9, XRCC6, DDX39A, EIF4A2, RAD50, HSPA2, TUBB4B, MAGED2, HSP90AB1, TUBGCP2, NELFB, HSP90AA1, DDX46, ESYT1, MKI67, PARP1, HSPD1, HNRNPM,
SNRPD3, KPNA1, TARDBP, ELF1, TAF6, AGAP3, TCP1, TPR, TAGLN3, HSPA8, FHL3, DIDO1, HSPA6, MLH1, CCT5, GCN1, INTS1, RGPD8, PDCD10, CKAP5, MSH2, TKT, ANLN, COX4I1, DYNLL2,
HUWE1, TUBB6, NIBAN2, KHDRBS1, CNOT1, EIF4G1, XPO1, EPPK1, TRIP13, RANGAP1, HDAC1, RPRD2, HSP90B1, SMC4, TNPO2, DSG1, TUBA4A, EXOSC9, NPM1, TUBA1C, H2AC7, PACSIN3, LMNA, RFC3, TRIM39,
PPIA, ACTG2, CCT4, RBM25, DDX3Y, CLASP1, DCD, SMC1A, DSP, IQGAP1, SP1, EIF4A1, CLTC, PCBP2, FASN, SMARCA4, PHGDH, ESYT2, RXRB, RAVER1, TUBB2A, CHD8, PRDX6, PCBP1, RIF1,
MOB1A, CHTF18, MRE11, WDR5, CPSF6, HDLBP, EP400, KHSRP, CCT7, CNOT12, ACTB, PRKRIP1, AHSA1, ACTC1, TXN, TUBA1B, POLR1E, RACGAP1, PRDX1, CTNND1, NFRKB, CLASP2, COPZ1, MTA2, RPA1,
HDAC2, GATAD2A, WAPL, ACTG1, EXOSC6, ACTN4, SYCP2L, HNRNPK, NUMA1, PDS5A, RANBP2, FUBP1, TTN, EFTUD2, CNN2, FIP1L1, JUNB, KPNB1, TRIM33, NELFCD, TPX2, CNOT9, SRRM1, ECT2, PRRC2C,
EIF4A3, RUVBL2, CCT6A, CCT3, RBM10, GATAD2B, DDX17, NOLC1, GINS1, FANCI, PNO1, DDX52, TCOF1, MSH6, ELOB, CBX2, ESCO2, RFC4, SMARCC2, WRNIP1, CCT2, RUVBL1, NUDC, EPM2A, DDX19A,
POLD2, SMC3, JUP, RBBP4, VPS13A, SEPTIN2, MATR3, SYMPK, HNRNPLL, HSPA1B, API5, TFPT, AHNAK2, RPL11, GTF3C5, DDB1, ATF7, TOP2A, HSPB1, HSPA5, SMARCE1, ACTL6A, ARHGEF2, RPLP0, DMAP1,
RPS27A, TOP2B, NR2F6, DNM2, RFC5, DDX5, HNRNPU, SRP14, CHD4, SMC2, DYNC1H1, DDIT4, PTBP1
